Organism: Homo sapiens
Source: Rat Genome Database disease ontology annotations
Evidence codes: IAGP association of genotype and phenotype

Genes annotated directly (1):
- LTC4S (leukotriene C4 synthase): IAGP PMID:15100686

Disease: aspirin allergy
A drug allergy that has allergic trigger acetylsalicylic acid.
Identifier: DOID:0040002
Synonyms: acetylsalicylic acid allergy; ASA allergy
Parent terms: is a drug allergy
